positive regulation of cardioblast differentiation
Mus musculus, Gene Ontology annotations

Any process that activates or increases the frequency, rate or extent of cardioblast differentiation, the process in which a relatively unspecialized mesodermal cell acquires the specialized structural and/or functional features of a cardioblast. A cardioblast is a cardiac precursor cell. It is a cell that has been committed to a cardiac fate, but will undergo more cell division rather than terminally differentiating.

Identifier: GO:0051891
Synonyms: up regulation of cardioblast differentiation; up-regulation of cardioblast differentiation; upregulation of cardioblast differentiation
Parent terms: is a regulation of cardioblast differentiation; is a positive regulation of cardiocyte differentiation; is a positive regulation of stem cell differentiation
Regulates: positively regulates cardioblast differentiation
Aspect: biological process
Evidence codes: IEA electronic annotation; IMP mutant phenotype; ISO sequence orthology; ISS sequence or structural similarity

Genes annotated directly (4):
- Tbx5 (T-box 5): involved in, ISS; IEA; ISO
- Dhx36 (DEAH-box helicase 36): involved in, IMP PMID:26489465
- Nkx2-5 (NK2 homeobox 5): involved in, IMP PMID:11889119
- Tgfb2 (transforming growth factor, beta 2): involved in, ISS; IEA; ISO
